# mRNA m(6)A methyltransferase activity

Organism: Gallus gallus
Source: Gene Ontology annotations
Aspect: molecular function
Evidence codes: IBA biological aspect of ancestor; IEA electronic annotation; ISS sequence or structural similarity

Catalysis of the reaction: an adenosine in mRNA + S-adenosyl-L-methionine = an N(6)-methyladenosine in mRNA + H+ + S-adenosyl-L-homocysteine. This activity is the methylation of adenines in mRNA with the consensus sequence RRACH, where R is a purine, and H is C, A, or U.

Genes annotated directly (5):
- METTL14 (methyltransferase like 14): enables, ISS
- HPD (4-hydroxyphenylpyruvate dioxygenase): enables, IEA
- METTL16 (methyltransferase like 16): enables, IBA; IEA; ISS
- METTL3 (methyltransferase like 3): enables, IEA; IBA
- METTL7A (methyltransferase like 7A): enables, IEA

Shown not to apply (1):
- METTL14 : enables, ISS

Identifier: GO:0001734
Synonyms: mRNA (N6-adenosine)-methyltransferase activity
Parent terms: is a mRNA methyltransferase activity
